Disease: craniosynostosis
Species: Mus musculus
Database: Alliance of Genome Resources disease annotations
Description: A synostosis that results in premature fusion located in skull.
Identifier: DOID:2340
Synonyms: acrocephaly; Brachycephaly; craniostenoses; Craniostenosis; craniosynostoses; Craniosynostosis, nonsyndromic unicoronal
Parent terms: is a synostosis; is a Craniofacial Abnormalities
Child terms with annotated genes: Loeys-Dietz syndrome (9); cranioectodermal dysplasia (6); Baller-Gerold syndrome (1); Beare-Stevenson cutis gyrata syndrome (1); Cole-Carpenter syndrome (2); 3MC syndrome 1 (1); Muenke syndrome (1); craniosynostosis 7 (1); craniosynostosis 6 (1); craniosynostosis 2 (1); craniosynostosis 1 (1); craniosynostosis 3 (1); craniosynostosis 4 (1); brachycephaly, trichomegaly, and developmental delay (1); craniosynostosis-scoliosis syndrome (1); frontonasal dysplasia 2 (1); Antley-Bixler syndrome (2); Jackson-Weiss syndrome (2); C syndrome (1); acrocephalosyndactylia (7); Crouzon syndrome (42)
Evidence codes: IEA electronic annotation; TAS traceable author statement

Associated genes (19):
- Adamtsl4 (ADAMTS-like 4): implicated via orthology, IEA based on adamtsl4 (Dre)
- Alx4 (aristaless-like homeobox 4): implicated via orthology, IEA based on ALX4 (Hsa)
- Axin2 (axin 2): implicated, TAS (Axin2<tm1Wbm>) PMID:15790973
- Bbs9 (Bardet-Biedl syndrome 9): implicated via orthology, IEA based on BBS9 (Hsa)
- Cyp26b1 (cytochrome P450, family 26, subfamily b, polypeptide 1): implicated via orthology, IEA based on cyp26b1 (Dre)
- Fgfr2 (fibroblast growth factor receptor 2): implicated via orthology, IEA based on FGFR2 (Hsa)
- Fgfr3 (fibroblast growth factor receptor 3): implicated via orthology, IEA based on FGFR3 (Hsa)
- Flna (filamin, alpha): implicated via orthology, IEA based on FLNA (Hsa)
- Frem1 (Fras1 related extracellular matrix protein 1): implicated via orthology, IEA based on FREM1 (Hsa)
- Gnas (GNAS complex locus): implicated via orthology, IEA based on gnas (Dre)
- Il11ra1 (interleukin 11 receptor subunit alpha 1): implicated via orthology, IEA based on IL11RA (Hsa)
- Il11ra2 (interleukin 11 receptor subunit alpha 2): implicated via orthology, IEA based on IL11RA (Hsa)
- Il11ra3 (interleukin 11 receptor subunit alpha 3): implicated via orthology, IEA based on IL11RA (Hsa)
- Msx2 (msh homeobox 2): implicated, TAS (Tg(Msx2)1Rem) PMID:7597092; TAS (Tg(Timp1-Msx2*P7H)1Rem) PMID:7597092; TAS (Tg(CMV-Msx2*P7H)1Rem) PMID:7597092 | implicated via orthology, IEA based on MSX2 (Hsa)
- Neil1 (nei endonuclease VIII-like 1 (E. coli)): implicated, TAS (Tg(Nell1)1Ting) PMID:12235118 | implicated via orthology, IEA based on Neil1 (Rno)
- Nell1 (NEL-like 1): implicated via orthology, IEA based on Nell1 (Rno)
- Nog (noggin): implicated via orthology, IEA based on NOG (Hsa)
- Ppp3ca (protein phosphatase 3, catalytic subunit, alpha isoform): implicated via orthology, IEA based on PPP3CA (Hsa)
- Ski (ski proto-oncogene): implicated via orthology, IEA based on skia (Dre), skib (Dre)

Further genes annotated to more specific terms (73):
- Bey (bulgy-eye)
- Blk (Blk proto-oncogene, Src family tyrosine kinase)
- Cd96 (CD96 antigen)
- Cilk1 (ciliogenesis associated kinase 1)
- Dhodh (dihydroorotate dehydrogenase)
- Dhrs3 (dehydrogenase/reductase 3)
- Ednra (endothelin receptor type A)
- Eftud2 (elongation factor Tu GTP binding domain containing 2)
- Erf (Ets2 repressor factor)
- Fgfr1 (fibroblast growth factor receptor 1)
- Fgr (FGR proto-oncogene, Src family tyrosine kinase)
- Foxi3 (forkhead box I3)
- Frk (fyn-related kinase)
- Fyn (Fyn proto-oncogene, Src family tyrosine kinase)
- Gja1 (gap junction protein, alpha 1)
- Gli3 (GLI-Kruppel family member GLI3)
- Hck (Hck proto-oncogene, Src family tyrosine kinase)
- Hfm (hemifacial microsomia-associated locus)
- Ift122 (intraflagellar transport 122)
- Ift140 (intraflagellar transport 140)
- Ift43 (intraflagellar transport 43)
- Lck (lck proto-oncogene, Src family tyrosine kinase)
- Lyn (Lyn proto-oncogene, Src family tyrosine kinase)
- Masp1 (MBL associated serine protease 1)
- Megf8 (multiple EGF-like-domains 8)
- Myh1 (myosin, heavy polypeptide 1, skeletal muscle, adult)
- Myh13 (myosin, heavy polypeptide 13, skeletal muscle)
- Myh15 (myosin, heavy chain 15)
- Myh2 (myosin, heavy polypeptide 2, skeletal muscle, adult)
- Myh3 (myosin, heavy polypeptide 3, skeletal muscle, embryonic)
- Myh4 (myosin, heavy polypeptide 4, skeletal muscle)
- Myh6 (myosin, heavy polypeptide 6, cardiac muscle, alpha)
- Myh7 (myosin, heavy polypeptide 7, cardiac muscle, beta)
- Myh7b (myosin, heavy chain 7B, cardiac muscle, beta)
- Myh8 (myosin, heavy polypeptide 8, skeletal muscle, perinatal)
- Nolc1 (nucleolar and coiled-body phosphoprotein 1)
- Ormdl1 (ORM1-like 1 (S. cerevisiae))
- Ormdl2 (ORM1-like 2 (S. cerevisiae))
- Ormdl3 (ORM1-like 3 (S. cerevisiae))
- P4hb (prolyl 4-hydroxylase, beta polypeptide)
- Polr1a (polymerase (RNA) I polypeptide A)
- Polr1b (polymerase (RNA) I polypeptide B)
- Polr1c (polymerase (RNA) I polypeptide C)
- Polr1d (polymerase (RNA) I polypeptide D)
- Por (cytochrome p450 oxidoreductase)
- Ptk6 (PTK6 protein tyrosine kinase 6)
- Rab23 (RAB23, member RAS oncogene family)
- Recql4 (RecQ protein-like 4)
- Rps23 (ribosomal protein S23)
- Rps28 (ribosomal protein S28)
- Sec24d (SEC24 homolog D, COPII coat complex component)
- Sf3b2 (splicing factor 3b, subunit 2)
- Sf3b4 (splicing factor 3b, subunit 4)
- Smad2 (SMAD family member 2)
- Smad3 (SMAD family member 3)
- Smad6 (SMAD family member 6)
- Specc1l (sperm antigen with calponin homology and coiled-coil domains 1-like)
- Src (src proto-oncogene, non-receptor tyrosine kinase)
- Tcf12 (transcription factor 12)
- Tcof1 (treacle ribosome biogenesis factor 1)
- Tgfb2 (transforming growth factor, beta 2)
- Tgfb3 (transforming growth factor, beta 3)
- Tgfbr1 (transforming growth factor, beta receptor I)
- Tgfbr2 (transforming growth factor, beta receptor II)
- Tsr2 (TSR2 20S rRNA accumulation)
- Twist1 (twist basic helix-loop-helix transcription factor 1)
- Twist2 (twist basic helix-loop-helix transcription factor 2)
- Wdr19 (WD repeat domain 19)
- Wdr35 (WD repeat domain 35)
- Yes1 (YES proto-oncogene 1, Src family tyrosine kinase)
- Zic1 (zinc finger protein of the cerebellum 1)
- Zic3 (zinc finger protein of the cerebellum 3)
- Zswim6 (zinc finger SWIM-type containing 6)
